mmu-miR-192
Mus musculus, Enrichr library TargetScan microRNA 2017

Set type: predicted targets of a microRNA
Resource: http://www.targetscan.org/

Genes (1410):
A1cf, Aacs, Aagab, Aak1, Abca5, Abcb11, Abcc3, Dcc, Abcg1, Abhd15, Abi2, Ablim1, Acadl, Acads, Acap3, Acer3, Acin1, Aco1, Acot4, Acp3, Acsl4, Acsl5, Acss2, Actr2, Acvr2a,
Acvr2b, Acvrl1, Adam19, Adam22, Adamdec1, Adamts16, Adamts18, Adamts2, Adamts3, Adamts5, Adarb1, Adcy1, Adcy3, Adcy7, Adcyap1r1, Adgb, Adgrl3, ADH1B, Adora2a, Adpgk, Afap1l1, Aff2, Agfg1, Ago1, Ago4,
Agps, Agr3, Agtrap, Ahcyl1, Ahnak, Ak4, Akain1, Akap5, Alcam, Aldh1l2, Alg10, Alg14, Alg9, Alx1, Alx4, Amer1, Ammecr1l, Amotl2, Anapc10, Angpt1, Ank1, Ankrd33b, Ankrd34a, Ankrd44, Antxr1,
Ap3m1, Apba2, Apcs, Apln, Apold1, Aqp1, Aqp2, Aqp4, Arfgef1, Arfip2, Arhgap19, Arhgap36, Arhgap6, Arhgdib, Arhgef28, Arhgef37, Arid2, Armc1, Armc2, Arpp21, Arrb1, Arsi, Asap3, Asb1, Asb6,
Ash1l, Atad3a, Atf1, Atf7, Atf7ip2, Atg2b, Atg4a, Atg7, Atmin, Atp2b4, Atp6v0d1, Atp6v1g3, Atp8b4, Atp9a, Atrn, Atrnl1, Atrx, Atxn1, B3gat1, B3glct, B3gnt5, B4galt2, B4galt5, Baz2a, Bbx,
Bcap31, Bcat1, Bdp1, Bgn, Bhlhe22, Bivm, Blcap, Bmpr2, Bmx, Bnc2, Bpnt2, Brap, Btk, Btn1a1, Bysl, C10ORF105, C10ORF55, C10ORF76, C10ORF82, C11ORF52, C11ORF87, C12ORF49, C15ORF52, C17ORF100, C17ORF102,
C17ORF75, C1ORF159, C1ORF21, C1ORF216, C1qtnf5, C1QTNF8, C21ORF91, C2ORF88, C5ORF22, C5ORF30, C5ORF63, C6ORF106, C6ORF120, C6ORF132, C8ORF58, Cacna1c, Cacna1e, Caln1, Camk4, Camsap2, Camta1, Capn13, Capn7, Carhsp1, Casq1,
Cass4, Cav2, Cbl, Cbln4, Cbr4, Cbx7, Ccdc117, Ccdc124, Ccdc152, Ccdc174, Ccdc184, Ccdc88a, Ccdc93, Ccer1, Ccnd2, Ccng2, Ccnt2, Cd47, Cd93, Cdc16, Cdc20b, Cdc42se2, Cdh6, Cdk18, Cdk2,
Cdon, Cds2, Celf2, Celsr3, Cemip, Cenpa, CENPS-CORT, Cep135, Cep70, Cep85l, Cfap44, Cfap57, Cggbp1, Chd3, Chd7, Chic1, Chm, Chrna10, Chrng, Chst11, Chst3, Chst9, Chtf8, Churc1, CHURC1-FNTB,
Ciao1, Ciita, Cipc, Cish, Cldn10, Cldn19, Clec12b, Clip3, CLLU1, Clspn, Clstn1, Clstn2, Cmklr1, Cmtm4, Cngb3, Cnot4, Cnot6l, Cnpy1, Cntn1, Cog6, Col3a1, Col4a1, Col5a1, Col8a2, Commd8,
Coq3, Corin, Cort, Cox15, Cpeb4, Cpne3, Cpsf7, Cpt1a, Creb5, Crebl2, Creg2, Crem, Crtc1, Cs, Csmd2, Csrnp2, Csrnp3, Ctcf, Ctnnbip1, Ctnnd2, Ctxn2, Cul3, Cux1, Cwf19l2, Cxcr5,
CXORF36, CXORF40A, Cyb561d1, Cyb5r1, Cybb, Cyld, Cyp19a1, CYP2A7, CYP2C8, Cyria, Cys1, Cyth1, Dapl1, Dbndd1, Dbt, Dcaf4, Dcaf7, Dclk1, Dcp2, Dcps, Dcun1d4, Dcun1d5, Dcx, Ddhd1, Ddhd2,
Ddit4l, Ddx3x, Ddx6, Dedd2, Def8, Dhrs3, Dhx58, Diaph1, Diaph2, Dicer1, Dido1, Dlgap1, Dlgap2, Dmbx1, Dnaja2, Dnajc18, DNAJC25-GNG10, Dnajc5, Dnajc6, Dnal1, Dnmt3b, Dock10, Dok6, Dolpp1, Dpp8,
Drp2, Dpysl4, Dram1, Drd4, Dtna, Dusp16, Dynll1, Dynlt5, Dyrk1a, Dyrk2, Dyrk3, Dzip1, Dzip1l, Eaf1, Echdc3, Eda2r, Edaradd, Edc4, Ednra, Ednrb, Eeig2, Eepd1, Efhc1, Efnb2, Efnb3,
Egr1, Ehd1, Eif2ak1, Eif2s2, Elavl1, Elavl3, Elf4, Elfn2, Elovl3, Elovl5, Emb, Emc7, Emcn, Emp2, Enc1, Entrep2, Eny2, Epb41, Epb41l1, Epb41l4a, Epb41l5, Epg5, Epha10, Epha3, Epha4,
Epha7, Erbb4, Erc1, Ercc6, Ereg, Erg, Eri1, Erich3, Erich4, Erp44, Etnk1, Ets1, Etv1, Exd2, Exoc4, Exoc6, Extl3, Eya4, F13a1, F2r, Fabp3, Fam107a, FAM133A, Fam135b, Fam13b,
Fam161b, Fam169a, Fam199x, Fam229b, Fam25a, Fam53b, Fam53c, Fam91a1, Far1, Fastkd2, Fat3, Faxc, Fbrsl1, Fbxl16, Fbxl17, Fbxl22, Fbxl7, Fbxo10, Fbxo32, Fbxo41, Fbxo9, Fcho2, Fchsd2, Fermt1, Fgf12,
Fgfr1op2, Fhdc1, Fkbp15, Fktn, Fli1, Fmnl3, Fn1, Fndc3b, Fndc7, Fnip2, Fntb, Foxa3, Foxi1, Foxn1, Foxp1, Foxred2, Fras1, Frem1, Frmd4b, Frmd6, Frs2, Fshr, Fut4, Fyttd1, Fzd3,
Fzd4, G6pc2, Gab1, Gabbr2, Gabrb2, Gabrp, Galnt16, Galnt2, Galntl6, Gas2, Gatd3a, Gcsam, Gdap2, Rgs16, Gdf11, Gfi1, Ggps1, Ggt5, Gid8, Gimap8, Gipc3, Gipr, Git2, Gjb2, Gjb6,
Gjc1, Glcci1, Glis3, Glo1, Glra2, Glyctk, Gm2a, Gnaz, Gng10, Gng4, Gnl1, Golga2, Golm1, Golm2, Gon4l, Gorab, Got2, Gpc1, Gpr155, Gpr171, Gpr180, Gpr20, Gpr22, Gpr37l1, Gprin1,
Gpx8, Gramd4, Grb14, Greb1, Grhl1, Grhl2, Gria4, Grik3, Grin2a, Grk3, Grpel1, Gsdme, Gxylt1, H3f3b, Hapln1, Hccs, Hcfc2, Hdac9, Hectd2, Heg1, Helz, Herc3, Heyl, Hibch, Hif1an,
Higd1a, Hilpda, Hip1, Hipk1, Hk2, Hmgn5, Hnrnpa3, Hnrnpl, Hook3, Hoxa1, Hoxa10, Hoxa11, Hoxa7, Hoxb9, Hoxc10, Hpse2, Hs6st1, Hsf1, Hspa12a, Hspa9, Hspb8, Htr1d, Htr2c, Htr6, Hus1,
Icosl, Id4, Iffo2, Ifnb1, Ifnlr1, Igdcc3, Igdcc4, Igf1, Igf2, Igfals, Igsf1, Igsf9b, Ikzf2, Il10ra, Il16, Il17ra, Il6st, Ildr1, Incenp, Ing1, Ing4, Inhbe, Insl5, Insl6, Ip6k1,
Iqce, Irak1, Itch, Itfg2, Itgax, Itgb1bp1, Itih5, Jakmip3, Jcad, Jdp2, Kank4, Kansl3, Kbtbd8, Kcmf1, Kcna1, Kcna4, Kcne3, Kcne4, Kcnh8, Kcnip3, Kcnj10, Kcnk15, Kcnma1, Kcnq3, Kctd12,
Kdelr3, Kif1a, Kif1b, Kifc2, Kitl, Klb, Klf12, Klf13, Klf9, Klhdc7a, Klhdc8a, Klhl13, Klhl15, Klhl23, Klhl25, Klhl29, Klhl3, Klhl42, Klk9, Kpna1, Kpna4, Kpna6, Krt32, Krt4, Krt76,
Krtap4-6, Lacc1, LAMB4, Lamtor5, Lancl1, Larp4, Nrl, Lcorl, Ldhb, Lgalsl, Lgsn, Lif, Limd1, Lims1, Lin28b, Lin54, Lin7a, Lipa, Lmbrd2, Lmna, Lmntd2, Lmo2, Lmo3, Lmo4, Loxl2,
Loxl3, Lpar3, Lpar4, Lpp, Lrat, Lratd1, Lrch1, Lrp1b, Lrp6, Lrp8, Lrrc51, Lrrc55, Lrrc57, Lrrfip1, Lrrtm3, Lsamp, Ltb4r1, Ltn1, Lypd6, M1ap, Macf1, Mageb10-ps, Magi3, Maip1, Mak16,
Maml3, Man2a2, Maneal, Map2k4, Map2k7, Map3k2, Map3k9, Map4k4, Map6, Map6d1, Mapda, Mapk1, Mapk10, Mapk14, Mapt, Marchf1, Marchf5, Marchf6, Marveld1, Masp1, Matr3, Mavs, Mbnl3, Mbtps2, Mcc,
Mctp2, Meak7, Mecp2, Med11, Mef2a, Megf9, Meox1, Mettl1, Mettl16, Mettl8, Mfap3, Mfap3l, Mfrp, Mgll, Mier1, Mier3, Minar1, Mipol1, Mknk1, Mlec, Mlkl, Mmab, Mmd, Mmp14, Mmp19,
Mmp24, Mpeg1, Mr1, Mrfap1, Mrpl30, Mrpl43, Mrs2, Mrtfb, Msantd1, Msn, Mstn, Mtdh, Mtg2, Mtmr10, Mtmr4, Mtmr6, Mtmr7, Mtmr9, Mtrr, Mturn, Mtus2, Mtx3, Mxi1, Mycbp, Mylk,
Mylk4, Mynn, Myo5a, Myo5b, Myorg, Myoz3, N4bp3, Naaladl2, Nab1, Naif1, Naip1, Nampt, Nat8l, Ncam2, Ncan, Ncbp2, Ncbp3, Nceh1, Ncoa3, Ncoa5, Ncs1, Ndc1, Ndn, Ndst1, Ndufa10,
Nebl, Nectin4, Nefl, Nek11, Nek7, Nemf, Nemp2, Nexmif, Nfasc, Nfia, Nfix, Nfkbie, Nhlrc4, Nin, Nipal3, Nipal4, Nipbl, Nkd1, Nkpd1, Nkx2-9, Nlrc5, Nlrx1, Nme3, Nod1, Arc,
NOTCH2NL, Noto, Nox4, Npc1, Npnt, Nptxr, Nqo1, Nr2c1, Nr2e1, Nr2f2, Nr4a3, Nras, Nrip1, Nrip3, Nsd1, Nsf, Nsun5, Nt5e, Ntrk2, Ntrk3, Nubp2, Nudt21, Nudt5, Nup188, Nus1,
Nxph3, Nxt2, Ogdh, Ogfod3, Olfml2b, Olig3, Oprl1, Orc2, Osbpl10, Osbpl3, Oser1, Otor, Otud3, Otulin, P2ry2, P3h1, Pabpc4, Pabpc5, Pacs2, Pacsin1, Pacsin2, Padi1, Pah, Paqr8, Parp11,
Parp8, Parva, Parvb, Pax5, Pax9, Pbx1, Pbx3, Pcdh15, Pcdh19, Pcdh7, Pcdhb10, Pcdhb4, Pcgf2, Pclo, Pcsk1, Pcsk2, Pcsk5, Pde2a, Pde5a, Pdgfb, Pdha1, Pdk3, Pdlim3, Pdp1, Pdpk1,
Pdxdc1, Peak1, Peli2, Per3, Pgm2l1, Pgrmc2, Phactr2, Phtf2, Pigq, Pik3c2g, Pik3ip1, Pik3r3, Pimreg, Pip4k2b, Pitpnb, Pitpnm2, Piwil1, Pkp4, Pla2g6, PLAC4, Plcxd3, Pld3, Plekha6, Plekhb2, Plekhg6,
Plekhn1, Plg, Plp1, Plxdc1, Plxna1, Ccn3, Plxna4, Plxnb2, Pmaip1, Pnkd, Pnma2, Pnpt1, Poc1b, Polh, Pon1, Pou2f1, Pou6f1, Ppard, Ppargc1a, Ppargc1b, Ppat, Ppcdc, Pphln1, Ppm1a, Ppp1ca, Ppp1cb,
Ppp1r12b, Ppp1r14c, Ppp1r15b, Ppp1r16b, Ppp1r18, Ppp1r1c, Ppp1r3d, Ppp1r9a, Ppp2r1a, Ppp2r1b, Ppp6c, Prcd, Prdm10, Prdm16, Prdm2, Prickle2, Prkacb, Prkar1a, Prkcb, Prlr, Prom1, Prpf38a, Prpsap1, Prpsap2, Prr18,
Prrc2b, Prrc2c, Prrg1, Prrg3, Prrg4, Prrt2, Prtg, Psma5, Psme3, Psrc1, Ptbp2, Ptcd3, Ptger3, Ptgis, Ptgs1, Ptpre, Ptpro, Ptprt, Purb, Pxmp2, Rab11fip5, Rab2a, Rab31, Rab38, Rab3b,
Rabgap1, Rabgef1, Rabggtb, Rabl2, RABL2B, Rad51d, Rala, Ralbp1, Ralgapa2, Ralgps1, Rap1gap2, Rap2a, Rap2b, Raph1, Raver1, Rb1, Rbak, Rbbp9, Rbm12, Rbm3, Rbmx, Rbmxl1, Dsc1, Rcor1, Rdh10,
Reep1, Rfesd, Rfx6, Rgl1, Rhobtb1, Rhobtb2, Rhoc, Rhou, Ric8b, Rictor, Rims1, Riox2, Rmp64, Rnf150, Rnf223, Rngtt, Rpap2, Rph3a, Rpl7l1, Rragd, Rrm1, Rsad2, Rspo2, Rtkn2, Rubcn,
Rundc1, Runx1, Runx1t1, Runx3, Rwdd4a, Ryr3, S100pbp, S1pr2, S1pr3, Sack1f, Sacm1l, Samd12, Samd4, Sarm1, Sass6, Scai, Scara3, Scd1, Scg3, Scmh1, Scn1a, Scn3b, Sctr, Sdhc, Sdr16c5,
Sec14l1, Sec16a, Selenoh, Selenot, Sema4d, Sla, Septin5, Septin8, Septin9, Serinc3, Sertad2, Setd7, Sez6l, Sft2d3, Sfta3, Sfxn2, Sh2d4b, Sh2d5, Sh3bgrl2, Sh3bp2, Sh3rf3, Sh3tc2, Shank2, Shc3, Shisa9,
Shisal1, Shoc2, Shq1, Siah3, Siglec1, Sik1, Sil1, Sipa1l3, Six4, Slc10a2, Slc12a2, Slc12a7, Slc13a3, Slc15a4, Slc16a2, Slc17a4, Slc18a3, Slc1a1, Slc1a7, Slc22a3, Slc24a2, Slc24a4, Slc25a12, Slc25a13, Slc25a29,
Slc25a36, Slc25a53, Slc26a11, Slc26a2, Slc2a12, Slc2a13, Slc30a6, Slc30a8, Slc30a9, Slc31a2, Slc34a2, Slc35f3, Slc36a1, Slc36a3, Slc38a1, Slc38a12, Slc39a14, Slc39a9, Slc4a4, Slc5a3, Slc6a20b, Slc6a6, Slc7a11, Slc7a14, Slc7a8,
Slc8a2, Slco2a1, Slitrk4, Slk, Smad4, Smarcad1, Smc1a, Smco3, Smoc2, Smurf1, Snrpg, Soat1, Socs4, Sohlh1, Sorcs1, Sorcs3, Xdh, Sox5, Sox7, Sp3, Sp8, Sparc, Spdl1, Sphkap, Spin4,
Spink6, Spn, Sppl2b, Spred1, Spred2, Sprn, Spryd4, Sptbn2, Srd5a3, Srgap1, Srgap3, Srrm3, Srsf1, Srsf6, Srxn1, St6galnac2, St8sia3, Stac, Stard7, Stau2, Stc1, Steap4, Stim2, Stimate, Stk16,
Stk24, Stk3, Stk32b, Stk39, Stn1, Stoml3, Strip2, Stum, Stx17, Stx1b, Stxbp5, Sufu, Sugp2, Sumf2, Surf6, Syk, Syn1, Syn3, Sync, Syngr3, Synj2, Synrg, Syt12, Syt14, Syt15,
Syt16, Syt6, Syt7, Sytl3, Sytl5, Tab2, Tab3, Taf4b, Tal1, Taok1, Tapt1, Tbc1d22a, Tbc1d22b, Tbc1d5, Tbl1x, Tbrg1, Tbx19, Tcf7, Tead1, Tenm1, Tenm4, Tent4b, Tent5c, Tesmin, Tex261,
Tfec, Tgfbr1, Tgfbr2, Tgm5, Thap2, Thap3, Thrb, Thtpa, Timp3, Tlcd3a, Tlcd5, Tle5, Tll1, Tll2, Tm9sf3, Tmcc1, Tmco4, Tmed3, Tmed4, Tmed7, Tmem106b, Tmem120b, Tmem123, Tmem167, Tmem168,
Tmem182, Tmem209, Tmem215, Tmem219, Tmem220, Tmem230, TMEM257, Tmem26, Tmem40, Tmem47, Tmem68, Tmpo, Tmprss11a, Tmtc1, Tmtc3, Tnfrsf19, Tnfrsf1b, Tnks2, Tnni1, Tnrc6b, Tns4, Tomm20, Tomm40l, Top1, Top2a,
Tor1b, TP63, Tpd52l2, Tppp, Tprg1, Tra2a, Traf6, Trappc13, Trappc8, Trerf1, Trim2, Trim26, Trim33, Trim34a, Trim37, Trim39, Trim40, Trim41, Trim44, Trim5, TRIM6-TRIM34, Trmt61a, Trp73, Trpm3, Trpm8,
Tsc1, Tsga10, Tshz2, Tsn, Tspan11, Tspan14, Tspan9, Tspyl5, Tstd2, Ttc7, Ttc9, Ttpal, Tub, Tut4, Txlna, Uaca, Ube2d4, Ube4a, Ubqln1, Ubr1, Ubr5, Ubr7, Unc13a, Unc80, Uqcc3,
Uros, Usp1, Usp12, Usp31, Utp3, Vapb, Vax1, Vcpkmt, Vgll3, Vps13c, Vps13d, Vstm4, Vwa1, Wdcp, Wdr33, Wdr44, Wdr5, Wdr7, Wdr81, Whamm, Wipi2, Wnk1, Wnt1, Wnt5b, Wnt7b,
Wscd2, Xk, Xkr4, Xkr5, Xpo4, Xylt1, Yap1, Yeats2, Yod1, Zbtb18, Zbtb33, Zbtb34, Zbtb38, Zbtb4, Zbtb46, Zc3h15, Zc3hav1, Zdhhc16, Zdhhc21, Zdhhc23, Zdhhc3, Zdhhc6, Zeb2, Zfand3, Zfhx3,
Zfp263, Zfp30, Zfp467, Zfp512, Zfp518b, Zfp536, Zfp553, Zfp609, Zfp629, Zfp652, Zfp654, Zfp704, Zfp770, Zfx, Zic1, Zkscan8, Zmat3, Zmpste24, Zmym6, ZNF236, ZNF446, ZNF471, ZNF530, ZNF558, ZNF648,
ZNF674, ZNF780B, ZNF853, Zpbp2, Zpld1, Zscan30, Zswim3, Zswim5, Zxdc
